Color Blindness
Homo sapiens, Enrichr library GeDiPNet 2023

Set type: genes associated with a disease
Resource: http://gedipnet.bicnirrh.res.in/

Genes (14):
- OPN1SW (opsin 1, short wave sensitive)
- NR2E3 (nuclear receptor subfamily 2 group E member 3)
- OPA3 (outer mitochondrial membrane lipid metabolism regulator OPA3)
- CNGB3 (cyclic nucleotide gated channel subunit beta 3)
- DNM1L (dynamin 1L)
- PDE6H (phosphodiesterase 6H)
- FGF14 (fibroblast growth factor 14)
- CNGA3 (cyclic nucleotide gated channel subunit alpha 3)
- GNAT2 (G protein subunit alpha transducin 2)
- OPA1 (OPA1 mitochondrial dynamin like GTPase)
- OPN1MW (opsin 1, medium wave sensitive)
- OPN1LW (opsin 1, long wave sensitive)
- ATF6 (activating transcription factor 6)
- ACO2 (aconitase 2)
